Organism: Homo sapiens
Source: Harmonizome dataset HMDB Metabolites of Enzymes
Set type: metabolite
Association: protein-metabolite associations by manual literature curation
Measurement: association by literature curation

Genes (34):
- LIPA (lipase A, lysosomal acid type)
- MTTP (microsomal triglyceride transfer protein)
- MOGAT3 (monoacylglycerol O-acyltransferase 3)
- APOA4 (apolipoprotein A4)
- APOA1 (apolipoprotein A1)
- MOGAT2 (monoacylglycerol O-acyltransferase 2)
- PNLIP (pancreatic lipase)
- LIPF (lipase F, gastric type)
- PNPLA4 (patatin like domain 4, phospholipase and triacylglycerol lipase)
- MOGAT1 (monoacylglycerol O-acyltransferase 1)
- CPT2 (carnitine palmitoyltransferase 2)
- CES1 (carboxylesterase 1)
- PLB1 (phospholipase B1)
- CPT1B (carnitine palmitoyltransferase 1B)
- CETP (cholesteryl ester transfer protein)
- LIPC (lipase C, hepatic type)
- LIPG (lipase G, endothelial type)
- LPL (lipoprotein lipase)
- DGAT2 (diacylglycerol O-acyltransferase 2)
- CPT1A (carnitine palmitoyltransferase 1A)
- APOA5 (apolipoprotein A5)
- CEL (carboxyl ester lipase)
- P4HB (prolyl 4-hydroxylase subunit beta)
- CD36 (CD36 molecule (CD36 blood group))
- APOC3 (apolipoprotein C3)
- PNLIPRP2 (pancreatic lipase related protein 2 (gene/pseudogene))
- SLC27A1 (solute carrier family 27 member 1)
- LIPE (lipase E, hormone sensitive type)
- DGAT1 (diacylglycerol O-acyltransferase 1)
- APOE (apolipoprotein E)
- PNLIPRP1 (pancreatic lipase related protein 1)
- MGLL (monoglyceride lipase)
- PNPLA3 (patatin like domain 3, 1-acylglycerol-3-phosphate O-acyltransferase)
- APOB (apolipoprotein B)

Set: TG(24:1(15Z)/22:6(4Z,7Z,10Z,13Z,16Z,19Z)/22:5(7Z,10Z,13Z,16Z,19Z))
Link: http://www.hmdb.ca/metabolites/HMDB52378
